chronic myeloid leukemia
Saccharomyces cerevisiae S288C, Alliance of Genome Resources disease annotations

A myeloid leukemia that is characterized by over production of white blood cells.

Identifier: DOID:8552
Synonyms: chronic granulocytic leukaemia; chronic granulocytic leukemia; chronic granulocytic leukemias; chronic myelocytic leukemia; chronic myelocytic leukemias; chronic myelogenous leukaemia
Parent terms: is a myeloid neoplasm; is a myeloid leukemia
Evidence codes: IEA electronic annotation; ISS sequence or structural similarity

Associated genes (13):
- YCF1 (ATP-binding cassette glutathione S-conjugate transporter YCF1): implicated via orthology, IEA based on ABCC2 (Hsa)
- NPL3 (mRNA-binding protein NPL3): marker via orthology, IEA based on SRSF1 (Hsa)
- UBP12 (putative ubiquitin-specific protease UBP12): marker via orthology, IEA based on USP15 (Hsa)
- ADP1 (putative ATP-dependent permease ADP1): implicated via orthology, IEA based on ABCG2 (Hsa)
- HMX1 (Hmx1p): marker via orthology, IEA based on HMOX1 (Hsa)
- STE6 (ATP-binding cassette a-factor transporter STE6): implicated via orthology, IEA based on ABCB1 (Hsa)
- EST2 (telomerase reverse transcriptase): marker via orthology, IEA based on TERT (Hsa)
- MET13 (methylenetetrahydrofolate reductase (NAD(P)H) MET13): implicated via orthology, IEA based on MTHFR (Hsa)
- RAD10 (DNA repair protein RAD10): implicated via orthology, IEA based on ERCC1 (Hsa)
- MET12 (methylenetetrahydrofolate reductase (NAD(P)H) MET12): implicated via orthology, IEA based on MTHFR (Hsa)
- CUP9 (Cup9p): implicated, ISS based on MEIS1 (Hsa) PMID:25860149
- SCH9 (serine/threonine protein kinase SCH9): implicated via orthology, IEA based on AKT1 (Hsa)
- RAD3 (TFIIH/NER complex ATP-dependent 5'-3' DNA helicase subunit RAD3): implicated via orthology, IEA based on ERCC2 (Hsa)
